# Deafness, Acquired

Organism: Homo sapiens
Source: DisGeNET, curated associations
Class: Disease or Syndrome

Associated genes (20):
- GJB2 (gap junction protein beta 2): score 0.31; CTD; 1 papers
- JAG1 (jagged canonical Notch ligand 1): score 0.30; CTD; 1 papers
- AK2 (adenylate kinase 2): score 0.30; CTD; 1 papers
- BDNF (brain derived neurotrophic factor): score 0.30; CTD; 2 papers
- CACNA1D (calcium voltage-gated channel subunit alpha1 D): score 0.30; CTD; 1 papers
- GJB3 (gap junction protein beta 3): score 0.30; CTD; 1 papers
- SMAD4 (SMAD family member 4): score 0.30; CTD; 1 papers
- MITF (melanocyte inducing transcription factor): score 0.30; CTD; 1 papers
- NR4A2 (nuclear receptor subfamily 4 group A member 2): score 0.30; CTD; 4 papers
- PAX3 (paired box 3): score 0.30; CTD; 1 papers
- POLD1 (DNA polymerase delta 1, catalytic subunit): score 0.30; CTD; 1 papers
- CDC14A (cell division cycle 14A): score 0.30; CTD; 1 papers
- OTOF (otoferlin): score 0.30; CTD; 1 papers
- CLDN14 (claudin 14): score 0.30; CTD; 1 papers
- PCDH15 (protocadherin related 15): score 0.30; CTD; 1 papers
- ESPN (espin): score 0.30; CTD; 2 papers
- SERAC1 (serine active site containing 1): score 0.30; CTD; 1 papers
- TMTC2 (transmembrane O-mannosyltransferase targeting cadherins 2): score 0.30; CTD; 1 papers
- SLC26A5 (solute carrier family 26 member 5): score 0.30; CTD; 1 papers
- PJVK (pejvakin): score 0.30; CTD; 1 papers

UMLS: C0751068
